Organism: Arabidopsis thaliana
Source: Gene Ontology annotations
Aspect: biological process
Evidence codes: IEA electronic annotation; IGI genetic interaction

Genes annotated directly (2):
- RPT2b (AAA-type ATPase family protein): acts upstream of or within, IGI with RPT2a PMID:21784786 | involved in, IEA
- RPT2a (regulatory particle AAA-ATPase 2A): acts upstream of or within, IGI with RPT2b PMID:21784786 | involved in, IEA

Further genes annotated to more specific terms (10):
AHP2, AHP3, AHP5, AT2G01990, AtSPO22, LIS, MCM8, MEI1, RAD51C, XRI1

GO term: female gamete generation
Generation of the female gamete; specialised haploid cells produced by meiosis and along with a male gamete takes part in sexual reproduction.
Identifier: GO:0007292
Parent terms: is a gamete generation
Child terms with annotated genes: female meiotic nuclear division (6); embryo sac egg cell differentiation (4)
